Organism: Homo sapiens
Source: Harmonizome dataset NURSA Protein Complexes
Set type: protein complex
Association: protein-protein complex associations by identification of protein in complex recovered using IP-MS
Measurement: protein complex by immuno-precipitation followed by mass spectrometry

Genes (103):
- ACTG2 (actin gamma 2, smooth muscle)
- ACTL6A (actin like 6A)
- ALDH8A1 (aldehyde dehydrogenase 8 family member A1)
- ANXA2 (annexin A2)
- BAG2 (BAG cochaperone 2)
- BUD23 (BUD23 rRNA methyltransferase and ribosome maturation factor)
- BYSL (bystin like)
- C4B (complement C4B (Chido/Rodgers blood group))
- CCDC6 (coiled-coil domain containing 6)
- CEP170 (centrosomal protein 170)
- CKAP5 (cytoskeleton associated protein 5)
- DDX17 (DEAD-box helicase 17)
- DIDO1 (death inducer-obliterator 1)
- DNM2 (dynamin 2)
- DOCK11 (dedicator of cytokinesis 11)
- DOCK9 (dedicator of cytokinesis 9)
- ECT2 (epithelial cell transforming 2)
- EEF1A2 (eukaryotic translation elongation factor 1 alpha 2)
- EFTUD2 (elongation factor Tu GTP binding domain containing 2)
- EPRS1 (glutamyl-prolyl-tRNA synthetase 1)
- FANCI (FA complementation group I)
- FLNA (filamin A)
- FNBP4 (formin binding protein 4)
- FOXJ3 (forkhead box J3)
- FTH1 (ferritin heavy chain 1)
- GIGYF2 (GRB10 interacting GYF protein 2)
- GTF2I (general transcription factor IIi)
- HCFC1 (host cell factor C1)
- HDAC1 (histone deacetylase 1)
- HNRNPU (heterogeneous nuclear ribonucleoprotein U)
- HSP90AB1 (heat shock protein 90 alpha family class B member 1)
- HSP90B1 (heat shock protein 90 beta family member 1)
- HSPA1B (heat shock protein family A (Hsp70) member 1B)
- HSPA1L (heat shock protein family A (Hsp70) member 1 like)
- HSPA2 (heat shock protein family A (Hsp70) member 2)
- HSPA5 (heat shock protein family A (Hsp70) member 5)
- HSPA6 (heat shock protein family A (Hsp70) member 6)
- HSPA8 (heat shock protein family A (Hsp70) member 8)
- HSPB1 (heat shock protein family B (small) member 1)
- IGFBP3 (insulin like growth factor binding protein 3)
- KDM1A (lysine demethylase 1A)
- KIAA0753 (KIAA0753)
- KIF11 (kinesin family member 11)
- KIF2A (kinesin family member 2A)
- KIF2C (kinesin family member 2C)
- KIFC3 (kinesin family member C3)
- LMNA (lamin A/C)
- MARS1 (methionyl-tRNA synthetase 1)
- MED1 (mediator complex subunit 1)
- MTA2 (metastasis associated 1 family member 2)
- NPM1 (nucleophosmin 1)
- NUCLEOLIN (nucleolin multifunctional protein)
- NUP153 (nucleoporin 153)
- PCBP1 (poly(rC) binding protein 1)
- PCBP2 (poly(rC) binding protein 2)
- PCF11 (PCF11 cleavage and polyadenylation factor subunit)
- PHKA2 (phosphorylase kinase regulatory subunit alpha 2)
- PTBP1 (polypyrimidine tract binding protein 1)
- PUF60 (poly(U) binding splicing factor 60)
- RACGAP1 (Rac GTPase activating protein 1)
- RANBP9 (RAN binding protein 9)
- RCOR1 (REST corepressor 1)
- RFC4 (replication factor C subunit 4)
- RPL10 (ribosomal protein L10)
- RPL13 (ribosomal protein L13)
- RPL8 (ribosomal protein L8)
- RPLP0 (ribosomal protein lateral stalk subunit P0)
- RPS2 (ribosomal protein S2)
- RPS3 (ribosomal protein S3)
- RPS4Y1 (ribosomal protein S4 Y-linked 1)
- RUVBL1 (RuvB like AAA ATPase 1)
- RXRB (retinoid X receptor beta)
- SAMD4B (sterile alpha motif domain containing 4B)
- SCAF4 (SR-related CTD associated factor 4)
- SCAF8 (SR-related CTD associated factor 8)
- SEC13 (SEC13 homolog, nuclear pore and COPII component)
- SEC31A (SEC31 homolog A, COPII component)
- SMARCA4 (SWI/SNF related BAF chromatin remodeling complex subunit ATPase 4)
- SMARCB1 (SWI/SNF related BAF chromatin remodeling complex subunit B1)
- SMARCC1 (SWI/SNF related BAF chromatin remodeling complex subunit C1)
- SMARCC2 (SWI/SNF related BAF chromatin remodeling complex subunit C2)
- SMARCD1 (SWI/SNF related BAF chromatin remodeling complex subunit D1)
- SMARCE1 (SWI/SNF related BAF chromatin remodeling complex subunit E1)
- SOX13 (SRY-box transcription factor 13)
- SS18 (SS18 subunit of BAF chromatin remodeling complex)
- SUB1 (SUB1 regulator of transcription)
- TRIM28 (tripartite motif containing 28)
- TRIM47 (tripartite motif containing 47)
- TRIP13 (thyroid hormone receptor interactor 13)
- TUBA1C (tubulin alpha 1c)
- TUBA3E (tubulin alpha 3e)
- TUBB (tubulin beta class I)
- TUBB2A (tubulin beta 2A class IIa)
- TUBB4B (tubulin beta 4B class IVb)
- TUBB6 (tubulin beta 6 class V)
- U2AF1 (U2 small nuclear RNA auxiliary factor 1)
- UBAP2L (ubiquitin associated protein 2 like)
- UBN1 (ubinuclein 1)
- UNK (unk zinc finger)
- VIM (vimentin)
- WDHD1 (WD repeat and HMG-box DNA binding protein 1)
- YWHAB (tyrosine 3-monooxygenase/tryptophan 5-monooxygenase activation protein beta)
- YWHAE (tyrosine 3-monooxygenase/tryptophan 5-monooxygenase activation protein epsilon)

Gene list: BL999 (FANCI)
